# regulation of protein depolymerization

Organism: Homo sapiens
Source: Harmonizome dataset GO Biological Process Annotations 2025
Set type: biological process
Association: gene-biological process associations from curated gene annotations
Measurement: association by literature curation

Any process that modulates the frequency, rate or extent of protein depolymerization. (Gene Ontology, GO_1901879)

Genes (7):
KIF21A, MAP1B, MAP1S, METAP1, SH3BP1, SLN, WDR1

Link: http://amigo.geneontology.org/amigo/term/GO:1901879
